microRNA set: positive regulation of NF-kappaB transcription factor activity (GO:0051092)
Species: Mus musculus
Database: miEAA, GO Annotations indirect mature

microRNAs (233):
mmu-let-7b-5p, mmu-let-7e-5p, mmu-miR-106a-5p, mmu-miR-106b-5p, mmu-miR-10a-5p, mmu-miR-10b-5p, mmu-miR-1187, mmu-miR-1188-5p, mmu-miR-1192, mmu-miR-1195, mmu-miR-1198-5p, mmu-miR-1199-5p, mmu-miR-122-5p, mmu-miR-124-3p, mmu-miR-1247-5p, mmu-miR-125a-5p, mmu-miR-125b-5p, mmu-miR-126a-5p, mmu-miR-129-1-3p, mmu-miR-129-2-3p, mmu-miR-129-5p, mmu-miR-130b-3p, mmu-miR-132-3p, mmu-miR-135a-5p, mmu-miR-136-5p,
mmu-miR-140-5p, mmu-miR-142a-3p, mmu-miR-143-3p, mmu-miR-144-3p, mmu-miR-145a-5p, mmu-miR-146a-3p, mmu-miR-146a-5p, mmu-miR-146b-5p, mmu-miR-148a-3p, mmu-miR-148b-3p, mmu-miR-149-5p, mmu-miR-150-5p, mmu-miR-152-3p, mmu-miR-155-5p, mmu-miR-15a-5p, mmu-miR-16-5p, mmu-miR-17-5p, mmu-miR-181a-5p, mmu-miR-181b-5p, mmu-miR-182-5p, mmu-miR-185-5p, mmu-miR-1895, mmu-miR-1896, mmu-miR-1897-3p, mmu-miR-1928,
mmu-miR-1930-5p, mmu-miR-1931, mmu-miR-1933-5p, mmu-miR-194-5p, mmu-miR-1941-5p, mmu-miR-1969, mmu-miR-19a-3p, mmu-miR-19b-3p, mmu-miR-1b-5p, mmu-miR-200b-3p, mmu-miR-201-5p, mmu-miR-203-3p, mmu-miR-204-5p, mmu-miR-205-5p, mmu-miR-208a-5p, mmu-miR-20a-5p, mmu-miR-211-5p, mmu-miR-21a-5p, mmu-miR-221-3p, mmu-miR-222-3p, mmu-miR-223-3p, mmu-miR-24-3p, mmu-miR-26a-5p, mmu-miR-27a-3p, mmu-miR-290a-5p,
mmu-miR-291b-3p, mmu-miR-292a-5p, mmu-miR-296-3p, mmu-miR-297a-5p, mmu-miR-297b-5p, mmu-miR-297c-5p, mmu-miR-298-5p, mmu-miR-29a-3p, mmu-miR-29b-2-5p, mmu-miR-301b-3p, mmu-miR-3059-5p, mmu-miR-3060-3p, mmu-miR-3064-5p, mmu-miR-3065-5p, mmu-miR-3068-5p, mmu-miR-3069-3p, mmu-miR-3073a-5p, mmu-miR-3077-3p, mmu-miR-3082-5p, mmu-miR-3084-3p, mmu-miR-3085-3p, mmu-miR-3089-5p, mmu-miR-3095-3p, mmu-miR-3097-3p, mmu-miR-3097-5p,
mmu-miR-30a-5p, mmu-miR-30b-5p, mmu-miR-30c-5p, mmu-miR-30d-5p, mmu-miR-30e-5p, mmu-miR-31-5p, mmu-miR-3102-5p, mmu-miR-3106-5p, mmu-miR-3108-5p, mmu-miR-3110-5p, mmu-miR-323-5p, mmu-miR-324-3p, mmu-miR-328-3p, mmu-miR-329-3p, mmu-miR-331-3p, mmu-miR-339-5p, mmu-miR-340-5p, mmu-miR-342-3p, mmu-miR-344d-3p, mmu-miR-344e-3p, mmu-miR-3470a, mmu-miR-3473a, mmu-miR-3473c, mmu-miR-3473d, mmu-miR-3475-3p,
mmu-miR-34b-5p, mmu-miR-351-5p, mmu-miR-362-3p, mmu-miR-362-5p, mmu-miR-370-3p, mmu-miR-375-3p, mmu-miR-376b-3p, mmu-miR-376c-3p, mmu-miR-377-3p, mmu-miR-378a-3p, mmu-miR-384-5p, mmu-miR-3961, mmu-miR-410-3p, mmu-miR-425-5p, mmu-miR-433-3p, mmu-miR-450b-5p, mmu-miR-455-3p, mmu-miR-465a-5p, mmu-miR-465b-5p, mmu-miR-465c-5p, mmu-miR-466a-5p, mmu-miR-466b-3p, mmu-miR-466c-3p, mmu-miR-466d-5p, mmu-miR-466e-5p,
mmu-miR-466f, mmu-miR-466f-3p, mmu-miR-466f-5p, mmu-miR-466g, mmu-miR-466h-5p, mmu-miR-466i-3p, mmu-miR-466i-5p, mmu-miR-466j, mmu-miR-466k, mmu-miR-466l-5p, mmu-miR-466m-3p, mmu-miR-466m-5p, mmu-miR-466n-5p, mmu-miR-466o-3p, mmu-miR-466p-3p, mmu-miR-466p-5p, mmu-miR-466q, mmu-miR-467f, mmu-miR-467g, mmu-miR-470-5p, mmu-miR-484, mmu-miR-486a-5p, mmu-miR-486b-5p, mmu-miR-489-3p, mmu-miR-495-3p,
mmu-miR-499-5p, mmu-miR-503-5p, mmu-miR-509-5p, mmu-miR-5101, mmu-miR-511-3p, mmu-miR-5114, mmu-miR-5124a, mmu-miR-5125, mmu-miR-5128, mmu-miR-5133, mmu-miR-5135, mmu-miR-532-3p, mmu-miR-539-5p, mmu-miR-541-5p, mmu-miR-544-5p, mmu-miR-546, mmu-miR-5627-5p, mmu-miR-590-3p, mmu-miR-664-3p, mmu-miR-665-3p, mmu-miR-669a-3-3p, mmu-miR-669a-3p, mmu-miR-669b-5p, mmu-miR-669c-3p, mmu-miR-669f-3p,
mmu-miR-669m-5p, mmu-miR-669o-3p, mmu-miR-674-5p, mmu-miR-675-3p, mmu-miR-679-5p, mmu-miR-686, mmu-miR-692, mmu-miR-693-3p, mmu-miR-693-5p, mmu-miR-7017-5p, mmu-miR-7042-3p, mmu-miR-705, mmu-miR-706, mmu-miR-712-5p, mmu-miR-717, mmu-miR-743a-3p, mmu-miR-743b-3p, mmu-miR-758-3p, mmu-miR-759, mmu-miR-7a-1-3p, mmu-miR-7a-2-3p, mmu-miR-7a-5p, mmu-miR-7b-5p, mmu-miR-804, mmu-miR-875-5p,
mmu-miR-876-3p, mmu-miR-876-5p, mmu-miR-877-5p, mmu-miR-881-3p, mmu-miR-882, mmu-miR-9-5p, mmu-miR-93-5p, mmu-miR-96-3p
